increased skeletal tumor incidence
Mus musculus, Mouse Genome Informatics, Mammalian Phenotype annotations of single-gene genotypes

greater than the expected number of neoplasms in the skeletal tissue, usually in the form of a distinct mass, in a specific population in a given time period

Identifier: MP:0010280
Synonyms: increased skeletal tumour incidence
Parent terms: is a abnormal skeleton morphology; is a increased organ/body region tumor incidence
Child terms with annotated genes: increased osteosarcoma incidence (13); increased osteochondroma incidence (2); increased osteoma incidence (3)

Genes whose perturbation gives this phenotype (2):
- Wwox (WW domain-containing oxidoreductase): Wwox<tm2.1Ria>/Wwox<tm2.1Ria> PMID:23254685
- Prkar1a (protein kinase, cAMP dependent regulatory, type I, alpha): Prkar1a<tm1.1Lsk>/Prkar1a<+> PMID:20421483

Further genes annotated to more specific terms (14):
- Acvr1 (activin A receptor, type 1)
- Apc (APC, WNT signaling pathway regulator)
- Cdkn2a (cyclin dependent kinase inhibitor 2A)
- Cibar1 (CBY1 interacting BAR domain containing 1)
- Ext1 (exostosin glycosyltransferase 1)
- Mad1l1 (MAD1 mitotic arrest deficient 1-like 1)
- Msh2 (mutS homolog 2)
- Nf2 (neurofibromin 2)
- Prdx1 (peroxiredoxin 1)
- Ptprz1 (protein tyrosine phosphatase receptor type Z, polypeptide 1)
- Sav1 (salvador family WW domain containing 1)
- Smarca4 (SWI/SNF related, matrix associated, actin dependent regulator of chromatin, subfamily a, member 4)
- Trp53 (transformation related protein 53)
- Wif1 (Wnt inhibitory factor 1)
